GO term: establishment of protein localization
Species: Danio rerio
Database: Gene Ontology annotations
Description: The directed movement of a protein to a specific location.
Identifier: GO:0045184
Synonyms: establishment of protein localisation; protein positioning; protein recruitment
Parent terms: is a establishment of localization
Child terms with annotated genes: protein targeting (45); protein transport (295); establishment of protein localization to extracellular region (16); establishment of protein localization to organelle (90); establishment of protein localization to membrane (75)
Aspect: biological process
Further genes annotated only to more specific terms: 351
Evidence codes: IBA biological aspect of ancestor; IDA direct assay; IEA electronic annotation

Genes annotated directly (2):
- mrap2b (melanocortin 2 receptor accessory protein 2b): acts upstream of or within, IDA PMID:20138960
- cep55l (centrosomal protein 55 like): involved in, IBA

Genes annotated directly: involved in, IEA (7):
elfn1a, elfn1b, elfn2a, ift122, kif13a, kif13ba, kif13bb
